Therapeutic Target Database, clinical trial target

Drugs by highest clinical status
Phase 2: mRNA-3927

Function: This is one of the 2 subunits of the biotin-dependent propionyl-CoA carboxylase (PCC), a mitochondrial enzyme involved in the catabolism of odd chain fatty acids, branched-chain amino acids isoleucine, threonine, methionine, and valine and other metabolites (PubMed:8434582, PubMed:6765947). Propionyl-CoA carboxylase catalyzes the carboxylation of propionyl-CoA/propanoyl-CoA to D-methylmalonyl-CoA/(S)-methylmalonyl-CoA (PubMed:8434582, PubMed:6765947, PubMed:10101253). Within the holoenzyme, the alpha subunit catalyzes the ATP-dependent carboxylation of the biotin carried by the biotin carboxyl carrier (BCC) domain, while the beta subunit then transfers the carboxyl group from carboxylated biotin to propionyl-CoA (By similarity). Propionyl-CoA carboxylase also significantly acts on butyryl-CoA/butanoyl-CoA, which is converted to ethylmalonyl-CoA/(2S)-ethylmalonyl-CoA at a much lower rate (PubMed:6765947). Other alternative minor substrates include (2E)-butenoyl-CoA/crotonoyl-CoA (By similarity). {ECO:0000250|UniProtKB:P0DTA4, ECO:0000250|UniProtKB:Q5LUF3, ECO:0000269|PubMed:10101253, ECO:0000269|PubMed:6765947, ECO:0000269|PubMed:8434582}.
EC number: EC 6.4.1.3
Class: mRNA target
Synonyms: PCCase subunit alpha (mRNA); Propanoyl-CoA:carbon dioxide ligase subunit alpha (mRNA)
Gene: PCCA
Target: Propionyl-CoA carboxylase alpha chain, mitochondrial messenger RNA (PCCA mRNA)
